Gene set: Regulation of Cell-Substrate Adhesion (GO:0010810)
Species: Homo sapiens
Database: Enrichr library GO Biological Process 2026
Set type: genes annotated to a Gene Ontology biological process
Resource: http://www.geneontology.org/

Genes (46):
AGR2 ALOX15 ARL2 ATXN3 BST1 CCDC80 CORO1C CORO2B CX3CL1 DMTN ECM2 EDIL3 EMP2 FBLN2 FZD4 FZD7 GCNT2 HACD1 JAK2 MINK1 MYADM NDNF NF1 NOTCH1 NPNT
PDGFB PDPN PIK3CB PKHD1 PKP2 PLG PPM1F PTK2 PTPRO RAC2 RELL2 RHOA SPOCK1 SPOCK2 SPOCK3 TBCD THY1 TSC1 VIT WASHC2C WNT1
